Gene list: Profound global developmental delay
Species: Homo sapiens
Database: Enrichr library DisGeNET
Set type: genes associated with a disease
Resource: https://www.disgenet.org

Genes (23):
- PEX26 (peroxisomal biogenesis factor 26)
- PEX19 (peroxisomal biogenesis factor 19)
- PEX14 (peroxisomal biogenesis factor 14)
- CRIPT (CXXC repeat containing interactor of PDZ3 domain)
- PEX13 (peroxisomal biogenesis factor 13)
- KCNQ2 (potassium voltage-gated channel subfamily Q member 2)
- PEX6 (peroxisomal biogenesis factor 6)
- PEX12 (peroxisomal biogenesis factor 12)
- PEX3 (peroxisomal biogenesis factor 3)
- LIAS (lipoic acid synthetase)
- EXOSC3 (exosome component 3)
- ARX (aristaless related homeobox)
- ASNS (asparagine synthetase (glutamine-hydrolyzing))
- ZNF335 (zinc finger protein 335)
- OPA1 (OPA1 mitochondrial dynamin like GTPase)
- PEX16 (peroxisomal biogenesis factor 16)
- NDE1 (nudE neurodevelopment protein 1)
- PEX10 (peroxisomal biogenesis factor 10)
- PEX1 (peroxisomal biogenesis factor 1)
- PEX5 (peroxisomal biogenesis factor 5)
- PEX2 (peroxisomal biogenesis factor 2)
- PEX11B (peroxisomal biogenesis factor 11 beta)
- ATRX (ATRX chromatin remodeler)
